mitochondrial DNA depletion syndrome, myopathic form
Homo sapiens, GenCC gene-disease validity submissions

Identifier: MONDO:0012301

Genes (1):
- TK2 (thymidine kinase 2): strong (autosomal recessive, Labcorp Genetics (formerly Invitae)) PMID:12655576 PMID:18434326; strong (autosomal recessive, PanelApp Australia) PMID:11687801 PMID:12391347; definitive (autosomal recessive, G2P)
